GO term: 3'-5'-DNA exonuclease activity
Species: Canis lupus familiaris
Database: Gene Ontology annotations
Description: Catalysis of the sequential cleavage of mononucleotides from a free 3' terminus of a DNA molecule.
Identifier: GO:0008296
Synonyms: 3'-5' exodeoxyribonuclease activity; 3'-5'-exodeoxyribonuclease activity
Parent terms: is a 3'-5' exonuclease activity; is a DNA exonuclease activity, producing 5'-phosphomonoesters
Child terms with annotated genes: single-stranded DNA 3'-5' DNA exonuclease activity (6); double-stranded DNA 3'-5' DNA exonuclease activity (5)
Aspect: molecular function
Evidence codes: IBA biological aspect of ancestor; IEA electronic annotation; ISS sequence or structural similarity

Genes annotated directly (3):
- NME1 (non-metastatic cells 1, protein (NM23A) expressed in): enables, ISS (occurs in nucleus)
- TATDN1 (TatD DNase domain containing 1): enables, IBA; IEA
- TREX1 (three prime repair exonuclease 1): enables, IBA; IEA

Genes annotated directly: enables, IEA (6):
- A0A8I3MAN9
- EXD2 (exonuclease 3'-5' domain containing 2)
- MRE11 (MRE11 homolog, double strand break repair nuclease)
- NME5 (NME/NM23 family member 5)
- NME7 (NME/NM23 family member 7)
- REXO2 (RNA exonuclease 2)

Further genes annotated to more specific terms (9):
POLE, ISG20, APEX1, TATDN3, APEX2, POLG, A0A8I3MZF9, MEIOB, RAD9A
